# hypolipoproteinemia

Organism: Xenopus laevis
Source: Alliance of Genome Resources disease annotations
Evidence codes: IEA electronic annotation

A lipid metabolism disorder that is characterized by unusually low levels of fats in the blood.

Associated genes (6):
- abca1.L (ATP binding cassette subfamily A member 1 L homeolog): implicated via orthology, IEA based on ABCA1 (Hsa)
- abca1.S (ATP binding cassette subfamily A member 1 S homeolog): implicated via orthology, IEA based on ABCA1 (Hsa)
- apoa1.L (apolipoprotein A-I L homeolog): implicated via orthology, IEA based on APOA1 (Hsa)
- apoa1.S (apolipoprotein A-I S homeolog): implicated via orthology, IEA based on APOA1 (Hsa)
- il1b.L (interleukin 1 beta L homeolog): marker via orthology, IEA based on IL1B (Hsa)
- il1b.S (interleukin 1 beta S homeolog): marker via orthology, IEA based on IL1B (Hsa)

Further genes annotated to more specific terms (11):
mttp.L, mttp.S, mttp.2.S, apob.L, lcat.L, apob.S, pcsk9.L, angptl3.L, pcsk9.S, sar1b.L, angptl3.S

Identifier: DOID:1387
Synonyms: hypolipoproteinaemia; hypolipoproteinemias; hypoprebetalipoproteinemia
Parent terms: is a lipid metabolism disorder; is a Dyslipidemias
Child terms with annotated genes: abetalipoproteinemia (3); hypobetalipoproteinemia (10); Norum disease (1); Hypoalphalipoproteinemias (5)
